Organism: Homo sapiens
Source: Enrichr library Rummagene transcription factors
Set type: gene sets mined from supplementary tables of open-access papers
Resource: https://rummagene.com/

Genes (51):
ADTRP ANO1 ATP10A CDKN1C CMKLR2 COPG2 CRYBG1 DLGAP2 DLK1 DLX5 DNMT1 FAM50B GLIS3 IGF2 INPP5F KCNQ1 L3MBTL1 LIN28B MAGEL2 MAGI2 MEST MKRN3 NAA60 NAP1L5 NDN
NLRP2 NLRP7 NNAT NTM OSBPL5 PEG10 PEG3 PHLDA2 PLAGL1 PPP1R9A RB1 SGCE SGK2 SLC22A3 SLC67A1 SMOC1 SNRPN SNURF TFPI2 TP73 UBE3A WT1 ZC3H12C ZDBF2 ZFAT
ZNF597

Gene set: PMC8410861-41467 2021 25544 MOESM34 ESM.xlsx-MCR-geneID NR3C2
Study: PMC8410861
